# ZNF114 (zinc finger protein 114)

Organism: Homo sapiens
Source: ChEA3 tissue library, breast
Content: genes co-expressed with the factor in samples of this tissue

Co-expressed genes (300):
AC073869.2, SCN11A, FMO10P, DNAH2, RP4-800O15.3, RP11-364B6.2, ZNF215, TMEM105, BEAN1, NAIF1, RP11-453N3.1, DNAJB8, FAM181B, CACNB1, OR52Y1P, RP11-17M15.2, SNX19P2, COQ5, AC130709.1, SALL1P1, CHEK2P4, RP11-1437A8.7, RP11-23E10.7, RP11-810F22.1, OR5BC1P,
RP11-169E6.3, RP1-278E11.3, RP11-93B21.1, IQCF2, ZNF461, KRTAP22-1, DPPA5, KNCN, REXO1L9P, FAM47C, RP11-383G10.1, VENTXP2, MPTX1, RP11-702L6.1, CTB-164L20.1, RP11-598O12.1, SLC25A6P6, LRIT2, CTD-2535P7.2, AC073551.1, KRT8P46, KRT19P3, RP11-728L1.1, RP11-77I22.4, MC3R,
GAPDHP53, RP11-292K15.2, LIN28AP1, TUBB4BP5, LL0XNC01-37G1.2, FAM166AP1, AL672296.1, RP11-16P20.2, ARF1P1, GU182343.1, RP5-933K21.2, NOC2LP2, USP17L3, RP11-293B20.2, RP11-266E8.2, OR4G11P, RPS27P5, RP4-809F18.1, CYMP, IGHVIV-44-1, TRIM51CP, RP11-589C21.1, CH507-254M2.4, CDCA4P2, RP11-476I15.5,
OR4F14P, RP11-583F24.6, RP11-349A22.2, RP11-562I5.1, RP11-15J23.1, PGAM4P1, RP11-882I15.1, SENP8, AC006355.3, RP4-764D2.1, IL18RAP, MTCO2P7, PGAM1P12, CYP1D1P, CACNG3, RP11-312A15.1, OPN1LW, WDR82P1, RPL23AP73, DPRXP7, RP11-506B6.5, AC023347.2, RFC5P1, TRIM68, RP11-551G24.3,
MTATP6P27, ZNF734P, RP11-342M3.2, COLGALT2, HOXB2, FAM86C2P, RP11-509P12.1, OR5AN2P, TRIM64C, WTAPP1, PRAMEF28P, AC097374.2, RPS19P6, CABYR, CTD-2356P16.6, RP11-467J12.3, HM13, ASH2LP1, OR2U1P, RP11-322E11.1, ATP5MC1P7, CEP89, MTCYBP17, CSNK1A1P1, ODCP,
RPL7AP25, RP5-884C9.3, FAM163B, CABYRP1, RP11-959F10.4, RPL17P3, RP11-299H22.3, RP11-68E19.1, ARHGAP44, DHX9P1, OR1R1, RP11-463H24.1, ODF1, TSPAN32, TMCC2, SLC9A3P3, RPS26P30, PKMP5, XTBD1, NACAP5, RP5-1068B5.1, EIF3KP2, TFDP3, RPSAP11, RP11-321E2.11,
RIPPLY1, OR7D4, OR4F16, OR4F29, RP11-177C12.4, RP11-632K20.6, MTCO1P7, RP5-926E3.1, RP11-696F10.1, CCM2, OR4D8P, PTGER4P2, OCA2, CIAPIN1P, KRTAP6-3, RP11-45J1.1, LDHAL6B, OR4K8P, CES5A, RPL36AP29, RP4-738P11.4, CTD-2195M15.1, AC080125.1, OR8J2, DUTP7,
ACTN4P2, OR13H1, LL22NC03-23C6.12, CAP2P1, AF013593.1, IGSF22, LILRA3, OR11G2, CTC-394G3.2, RP11-392L5.2, PRG2, BTBD19, ALG1L8P, RP11-119J18.1, RP3-412A9.15, OR9K2, TOMM22P6, RP1-161N10.1, OR1D3P, UBTFL5, PGAM1P1, IGHV7-56, AKIP1, RP5-1063M23.3, OR2M4,
CTD-2557P19.4, RPL13P4, IGKV1-37, MTATP6P9, RP4-614C10.4, PEX26, ACR, REXO1L12P, KRT8P9, RP11-77B22.1, RP11-294C11.10, MRPL15P1, LRRC37A9P, HTR7P1, CYP2W1, ILF2P2, RP11-40F6.1, PIEZO1P2, ADGB, USP17L20, ZCCHC9, RP11-274J2.1, KRT43P, OR6K2, RP11-579D7.8,
AC006499.1, RP11-402G3.6, PTPN5, KB-1572G7.4, CHRNB4, RP11-261C10.8, AC130464.1, RP13-539F13.2, GBP7, IQCF4P, CNDP2, ZFP2, KIF18BP1, CTA-714B7.4, DEFB115, RP11-39C10.1, RP11-466F5.9, CDK2AP2P3, KIF1C, MRGPRD, MESTP3, OPRD1, SLC13A5, PRSS55, CC2D2B,
FAM86C1P, RBPMSLP, IGKV1D-37, HRH4, RPL7P44, CH17-39B16.2, SNIP1, CIMAP1A, RAET1K, RPL21P135, OR52K1, KSR2, SHPK, CTAGE7P, XKR4, OR4A46P, VSTM2B, TAGLN3, RP5-1189B24.1, OR9Q1, RP11-723O4.3, KRT8P49, MTCYBP20, PRR9, AC103563.6,
OR4K3, MRPS21P9, ZNF835, CTD-2349B8.1, PRDM8, FABP5P14, IQSEC3, IL9RP4, RP11-96L14.8, BCRP5, AC018696.1, RPL17P1, RP11-159H10.1, ALG1L2, CDK15, RP11-113D19.9, TNFRSF1B, AC132008.1, C19orf67, CLCP1, GSTA8P, RIMS2, MEMO1P4, RPL5P25, RHEBL1
